Organism: Homo sapiens
Source: Harmonizome dataset CCLE Cell Line Gene Expression Profiles
Set type: cell line
Association: gene-cell line associations by differential expression of gene across cell lines
Measurement: gene expression by microarray

High expression (425):
LOC400620 SCN10A MAS1 PLEKHG5 RNF167 TBX6 OR5E1P CYP2A13 LRFN1 LRRC56 RNF133 SPATA46 STKLD1 SOX21 PRLH CSNK1G2-AS1 ANKRD19P ZNF221 KRTAP4-2 HRH2 CLPS LOC100505515 ADAM5 TRAJ28 RBPJL
PDE1B LOC286190 EXOC3L2 SPATA31H1 LOC100505555 SYNDIG1L SLIRP-OT1 RPL13AP17 C6orf52 FRMD8P1 WFDC13 GRIP2 CIRBP-AS1 COQ8B FGF16 LINC00174 UTS2R EFNA2 BPIFB6 OR1I1 LPIN3 PRCD SNHG9 KMT5C HTR6
GPR31 MBL1P NXPE4 OR8B8 LILRB3 PDZD7 SLC22A14 IL17C PRB3 WDR93 FNDC7 TGM7 KLHL10 TMEM95 ZNF547 ZGLP1 NANOS3 OR6W1P FLNB-AS1 CCDC120 FKBP6 CEMP1 STAC2 ARHGAP33 HEXA-AS1
PCSK4 SLC10A1 PNLIPRP1 MMP25 IGLV4-3 B3GNT4 GARIN3 PRAMEF11 NLGN3 GPR156 RAX LOC151484 SP7 TNP2 PRRG2 EFNB3 ZDHHC11 FANCD2OS TRPV5 LOC100506122 DHRS2 LINC00458 ALOX12P2 RFPL3 CBLL2
CRTC1 AIPL1 EPX SYT2 MAPK15 CENATAC HAPLN3 ZSCAN12P1 LYG1 GLRA1 LOC692247 LOC339298 MMD2 MLN SPO11 LOC100506082 PERM1 OR3A3 MYL5 VWA3A DKKL1 FIZ1 TRIM42 CASR LYPD4
FLJ30679 C19orf47 OR5I1 C16orf46 LOC100134368 SNPH C4orf17 STUM LOC100128239 MEPE MUSK IFNW1 B4GALNT3 C10orf62 CLEC4M LOC100130502 RNF122 HOXB1 ASPDH RFNG GPR27 PDC CEACAM3 ADAM6 TAF13
SLC22A31 BBC3 ASIC4 TPD52L3 LOC148696 THSD7A SLC49A3 ANKRD30BL LINC00410 B3GALT1 IGFALS RTEL1 SLC39A8 LYG2 C20orf141 ACOD1 IQCF1 ADAM29 TFAP4 LOC339666 MCHR2 CCDC62 CYB561D2 SPMIP9 KRABD1-AS1
ATP12A PYY LOC100129935 TSACC SPATA32 UCN3 BTNL3 MAGEC3 SLC14A2 SLC5A2 RAB3A DNAH10 ARVCF AQP6 LOC100129098 CLBA1 TSHB TAF1L SPAG5-AS1 RHO LOC100505650 CATSPERG ABCG4 TMPRSS12 GRIN1
SPATA19 MSH4 H3C8 TUSC7 CRYGD LOC285423 PRDM6 MAMDC4 TSSK2 C3P1 DUOXA2 OR1C1 CCDC116 LINC01565 STATH TCF15 CAMK2A LRRC3 PRMT9 LOC100505978 PAX4 HTR3B HSP90B1 TIGD5 LINC00309
PLA2G2D TBC1D19 DEFB118 SLC6A1 GPHA2 GLOD5 PM20D1 ADAD2 LOC100507513 GARIN1B SPRR4 NXPH4 HECTD3 ZNF35 AHSP SRD5A2 ZNF77 SLC30A2 PCDHGA9 FHIP1A LOC100506675 GSG1L SMPDL3B COL25A1 USP29
BSND CRNN RHBG BMP8A DNAI1 MECOM CCDC54 SPRN LOC100507065 CYP3A4 WNT8B PSORS1C2 SNAPC2 MAJIN CFAP276 NKX2-8 KCTD1 CFAP157 IGHV4-31 PHLDB3 SOX17 CCL11 FITM1 MADCAM1 LINC00293
RAPGEF3 OIT3 STOML3 CES3 ENTPD2 HAO1 SMCP SLC4A1 LINC00550 PYY2 LOC647323 PAX1 NEUROD6 IFNA5 SPDYA H2AC15 LOC727944 PTCRA RPGRIP1 SLC38A3 CFAP57 GPATCH2 DLL4 SLC22A12 LOC284661
OR51B2 C19orf81 ZBTB47 GNB3 ZNF747 OMP KRTAP2-4 FAM107A NICOL1 SYNE4 TMPRSS11B ALOX15 ELSPBP1 PKD1L1 IQCF6 CCDC40 CCL13 NYAP1 STPG2 SMAD6 TRAV8-3 AQP9 CTRB2 PCARE TSPAN16
ALOX15B LOC100506473 TRBV10-2 FLJ13224 MIR1-1HG IFNL2 KLKB1 CDKL5 GARIN5A SPON1 SPATA3 SELENOK TMOD4 MYL10 LINC00588 LOC100505853 PRND CYSLTR2 OMG CRYBB2 LOC100507537 CACNG3 CHST8 GPR52 OR1A1
ZNF213 SPATA45 RNF126P1 TMEM252 DEFB129 ANGPT4 SAXO4 NHLH1 LRRC73 TMEM174 C6 GSK3A TMEM25 SPATA2L P2RY4 GML FBN2 PCDHB11 HIF3A AUP1 CD1B OR1Q1 KRT82 ANO8 ZNF556
STAG3 MIGA2 CD6 SOD3 HMX1 PCDHGB6 C17orf78 KRTAP3-1 LOC285692 LINC00113 PCDH7 PAX8 CDH15 KCNJ1 APOA5 FSCB PLA2G12A LINC00427 CALHM1 KCNK13 LINC00545 CHIA C11orf16 NPFF RGMA
GNL1 IGLV3-1 SMYD1 SPATA8 CCDC13 RHEX ANKRD52 LRG1 SNORA71B FOXJ1 KIR2DL4 CLEC1B ARR3 BPIFB4 BHMT EMX2OS MNX1 FOLR2 ASB11 CRX SGSM1 ZBTB7B DLGAP3 OR5AK4P LOC100506207

Low expression (160):
UGP2 CMAS INTS3 WDR70 UBQLN2 NFYB ERMAP ECI2 DRAM2 CDC73 DCUN1D1 SUMO4 TASOR CAND1 LMAN1 NUBPL RPLP2 TRIM65 RICTOR TARS1 TCEAL8 SPP2 N4BP2L2 GABPB1 FOXK1
TAPBPL PEX2 NIPSNAP2 ZBTB14 DIDO1 RAP2C ASB8 CHD1L COIL ARL6IP4 MLH1 SP1 ARMC8 CEP120 EPS15 MED14 TXLNB RPL3 TAPBP CAB39 RRN3P2 RNF20 NCOA6 AGBL5 VPS13D
PARP9 UHMK1 SUMF2 PRKAA1 ZMYND8 RHOT1 MARF1 PPP1CB IRF2 NAP1L4 ICE1 SENP2 MRE11 GATAD1 ACTL6A ARFGEF2 DPM1 AZIN1 STEEP1 KPNA4 SKIC3 AMN1 POT1 THADA RARS2
NSMCE2 GDAP1 DDX59 MAP10 BICRAL DTX3L CIT GNA12 LYPLA1 ACCS SNIP1 CDCA7L FAM24B DNAJC21 ACTR2 FAM20B SIN3A C1orf216 IGF1R VCPIP1 SLC9C2 MTLN AMN GNA13 GTF3C3
MCRIP1 KRT73 TMC1 PPP1R2 CEP20 MBTD1 DDB2 RBM12 HEATR1 DNAJC13 YEATS4 NUP205 SHFL DNAJC17 PHTF2 C5orf46 TAP2 TXNDC9 TNKS2 RBM4B SMARCC2 IGHV3-9 UBE2J1 SENP1 PTP4A2
CBR3 MSL2 RPL13A PBX3 ARHGAP35 CFLAR-AS1 XPO1 FDPS SLC11A2 PARP14 DCAF6 TNRC6B SEL1L PEBP1 UBA2 MOGAT2 COP1 SEPTIN7 POU4F3 TTC31 KLRC3 KLHL12 CALCOCO2 RFC1 BTF3
PIP4P2 FAM91A1 FKBP3 EAPP ZNF217 FASTKD3 MYSM1 CDK13 RRAGA FAM216A

Gene set: MFE319
